PHKG2 (Homo sapiens): relations recorded in curated interaction databases

PHKG2 interacts with ACACA (IntAct/BioGRID) [PMID 23455922]; ADCY8 (IntAct/BioGRID) [PMID 32707033]; ADRM1 (BioGRID) [PMID 36736316]; AGL (IntAct/BioGRID) [PMID 32707033]; ATAD3A (IntAct/BioGRID) [PMID 23455922]; ATAD3C (IntAct/BioGRID) [PMID 23455922]; ATG9B (BioGRID) [PMID 33961781]; BAP1 (BioGRID) [PMID 35446349]; BZW2 (IntAct/BioGRID) [PMID 23455922]; CALM1 (BioGRID) [PMID 33961781, 35271311]; CALM2 (BioGRID) [PMID 33961781, 35271311]; CALM3 (BioGRID) [PMID 33961781, 35271311]; CALML3 (BioGRID) [PMID 35271311]; CDKN1A (BioGRID) [PMID 23443559]; CENPV (IntAct/BioGRID) [PMID 26496610]; CEP85L (IntAct/BioGRID) [PMID 28514442, 33961781]; CLASP1 (IntAct/BioGRID) [PMID 26496610]; COMTD1 (IntAct/BioGRID) [PMID 26186194, 28514442, 33961781]; CTCFL (BioGRID) [PMID 33961781]; DAPK1 (IntAct/BioGRID) [PMID 29513927]; DCAF6 (BioGRID) [PMID 36688959]; DDX55 (BioGRID) [PMID 33961781]; DOK4 (IntAct/BioGRID) [PMID 26186194, 28514442, 33961781]; DRG1 (IntAct/BioGRID) [PMID 23455922, 32707033]; E2F1 (BIND) [PMID 12808131].
PHKG2 interacts with EML4 (IntAct/BioGRID) [PMID 28514442]; EYA2 (BioGRID) [PMID 27432908]; FAM171B (IntAct/BioGRID) [PMID 28514442]; FASN (IntAct/BioGRID) [PMID 23455922]; FOXK1 (IntAct/BioGRID) [PMID 25609649]; GAK (IntAct/BioGRID) [PMID 26496610]; GCN1 (IntAct/BioGRID) [PMID 23455922]; GTF3C5 (IntAct/BioGRID) [PMID 26496610]; H3-5 (BioGRID) [PMID 26496610]; H3C1 (IntAct) [PMID 26496610]; H3C10 (IntAct) [PMID 26496610]; H3C11 (IntAct) [PMID 26496610]; H3C12 (IntAct) [PMID 26496610]; H3C2 (IntAct) [PMID 26496610]; H3C3 (IntAct) [PMID 26496610]; H3C4 (IntAct) [PMID 26496610]; H3C6 (IntAct) [PMID 26496610]; H3C7 (IntAct) [PMID 26496610]; H3C8 (IntAct) [PMID 26496610]; HAUS2 (BioGRID) [PMID 23443559]; HERC2 (IntAct/BioGRID) [PMID 25476789, 29426014]; HPS5 (IntAct/BioGRID) [PMID 26496610]; KIAA0408 (BioGRID) [PMID 33961781]; KIF20A (BioGRID) [PMID 31586073]; LAMC1 (IntAct/BioGRID) [PMID 26496610].
PHKG2 interacts with LNPK (BioGRID) [PMID 35120648]; MAGEA2 (IntAct/BioGRID) [PMID 32296183]; MAGEA2B (IntAct/BioGRID) [PMID 32296183]; MAPK8 (BioGRID) [PMID 35271311]; MCCC2 (BioGRID) [PMID 36736316]; MED23 (IntAct/BioGRID) [PMID 25281560]; MPPED1 (IntAct/BioGRID) [PMID 26186194, 28514442, 33961781]; MYO19 (IntAct/BioGRID) [PMID 27173435]; N4BP1 (IntAct/BioGRID) [PMID 32707033]; NDUFA4 (IntAct/BioGRID) [PMID 23455922]; NPEPPS (IntAct/BioGRID) [PMID 23455922]; NSUN4 (IntAct/BioGRID) [PMID 26496610]; PEX10 (IntAct/BioGRID) [PMID 26496610]; PHKA1 (IntAct/BioGRID) [PMID 23455922, 26496610, 28514442, 32707033, 33961781, 35271311 and 1 more]; PHKA2 (IntAct/BioGRID) [PMID 23455922, 26496610, 28514442, 32296183, 32707033, 33961781 and 2 more]; PHKB (IntAct/BioGRID) [PMID 26496610, 28514442, 32707033, 33961781, 35271311, 36736316]; PHKG1 (IntAct/BioGRID/HPRD) [PMID 9362479, 28514442, 33961781]; PLEKHA4 (BioGRID) [PMID 31091453]; PPP1R3C (IntAct/BioGRID) [PMID 28330616]; PRKAA1 (IntAct/BioGRID) [PMID 28514442, 33961781]; PRKAB1 (IntAct/BioGRID) [PMID 28514442, 33961781]; PRKAB2 (IntAct/BioGRID) [PMID 28514442, 33961781]; PRKAG1 (IntAct/BioGRID) [PMID 28514442, 33961781]; PRKAG2 (IntAct/BioGRID) [PMID 28514442]; PRKDC (IntAct/BioGRID) [PMID 23455922].
PHKG2 interacts with PRKN (BioGRID) [PMID 35256949]; PRPF40A (BioGRID) [PMID 35271311]; RAC1 (IntAct/BioGRID) [PMID 27173435]; RNF145 (BioGRID) [PMID 33961781]; SAP18 (BioGRID) [PMID 33961781]; SCGN (IntAct/BioGRID) [PMID 26186194, 28514442, 33961781]; SCO2 (IntAct/BioGRID) [PMID 23455922]; SETDB1 (IntAct/BioGRID) [PMID 28514442, 33961781]; SH3PXD2A (BioGRID) [PMID 36736316]; SNTB2 (BioGRID) [PMID 36736316]; SNX1 (BioGRID) [PMID 35271311]; STUB1 (IntAct/BioGRID) [PMID 23455922]; TAF1 (BIND) [PMID 12808131]; TCEANC2 (IntAct/BioGRID) [PMID 28514442]; TIAM1 (BioGRID) [PMID 35271311]; TNPO1 (IntAct/BioGRID) [PMID 23455922]; TP53 (BioGRID) [PMID 23443559]; TRIM67 (BioGRID) [PMID 36215168]; UBE3A (BioGRID) [PMID 16051665]; VCP (BioGRID) [PMID 23443559]; VDAC2 (IntAct/BioGRID) [PMID 23455922]; YME1L1 (IntAct/BioGRID) [PMID 23455922]; ZC3H15 (IntAct/BioGRID) [PMID 23455922, 32707033].